Smarcad1 (SNF2 related chromatin remodeling ATPase with DExD box 1) (part 2 of 4)
Mus musculus, TFLink, small- and large-scale evidence

Targets, continued:
Gm1043, Ctsd, Numa1, Bmerb1, Elmod3, Nme7, Lipt1, Dpysl5, Drp2, Gpatch3, Slc2a2, Obox3, Tecpr2, Svbp, Rab21, Ythdc1, Siglec5, Nras, Zfp689, Hes6, Mycn, Erp29, Senp5, Hoxc8, Tlcd1,
Serp2, Saxo6, M6pr, Gadd45a, Epb41l5, Ggt1, Camkmt, Ap5z1, Sertm1, Nme3, Pecam1, Poc1a, Rwdd4a, Ankrd24, Cdr2, Fbxl3, Prdx6, Rer1, Stxbp5, Cimap3, Prmt7, Cybc1, Pum3, Aspg, Wipf2,
L3hypdh, Col8a2, Bloc1s2, Glrx2, Lin9, Igf2bp3, Herc3, Ccdc71, Pdik1l, Chst12, Capns1, Nol4, Lpcat4, Or10x4, Dpm1, Rbm26, Irf1, Adgre5, Xrcc1, Bbs9, Rfx2, Rhbdl2, Gpi1, H6pd, Mon2,
Uri1, Zxdc, Crk, Npat, Hoxc12, Irgm1, Prr5l, Cd63, Hsd17b1, Insig2, Traj46, Zfp318, Shf, H2bc7, Lemd3, Cactin, Mmab, Fam133b, Ido2, Gnb2, Ark2c, Ndst3, Mob4, Ctnnal1, Ankle2,
Slbp, Dhtkd1, Riok2, Ahsa1, Plpp7, Hand2, Ndnf, Ciroz, Tpm2, Slc13a1, Ets2, Adamts2, Sfpq, Tbl2, Jrk, Mfsd8, Pgrmc1, Nat10, Olig1, Ttc23, Mtfr1, Clcn6, Tkt, Trp53i13, Mnt,
Islr2, Abhd16b, Sdr39u1, Ppp1r11, Efnb2, Grsf1, Sp140l2, Nostrin, Mfsd2b, Trpm4, Eif4ebp1, Grik4, Gpr160, Trdmt1, Nkapd1, Smim26, Nt5dc1, Znhit3, Tex2, Ttll10, Larp4, Zfp687, Rps27l, Hnrnpk, Rbm27,
Copb2, Folr2, Mrfap1, Mblac2, Lrrc10, Tmem169, Canx, Pex26, Mad2l2, Gjb4, Akap7, Pfkfb2, Anp32a, Zfp109, Prss53, Htr4, Pid1, Mmp25, Fnbp1, Dpf2, Pprc1, Vps37d, Arhgef25, Cyp26c1, Nbr1,
Lrriq4, Urm1, Adra2c, Dpysl4, Rfc1, Mtrf1, Yju2b, Trim41, Gstp3, Ggps1, Nipbl, Zfp386, Ube2e2, Ttc39a, Dnah8, Eng, Lgals3, Pdcd6, Ube2ql1, Fastkd2, Qrich1, Wscd2, Rilpl2, Trim47, Dtymk,
Rab43, Qsox2, Med21, Tubgcp5, Gm973, Ltbp4, Exoc5, Mroh1, Anxa5, Ugt2b35, Ccdc71l, Arl10, Pgp, Scamp2, Fkbp5, Kmt2b, Wfdc10, Anapc10, Calu, Rimbp2, Txlng, Plekha4, Ceacam10, Skp1, Slc11a2,
Zfp647, Zfp369, Magel2, Klrg2, Cox7a2l, Smoc1, Jag2, Hmces, Ttll5, Hnrnpa2b1, Zfp710, Slc22a17, Emc3, Psmb7, Ggta1, Ptgfr, Cd164, Fndc3b, Top2b, Robo3, Timm8b, Gja5, Tatdn3, Sestd1, Rnf25,
Cmtm6, Zmynd11, Mphosph8, Ccng2, Tmbim7, Sdhaf2, Nlrp6, Cts6, Zbtb49, Kin, Adra1a, Wee1, Mettl28, Hyal3, Lias, Gbp2, Man1b1, Zfp113, Pbx2, Rab1a, Pla2g3, Bscl2, Mad2l1bp, Steap1, Gm14322,
F11r, Syt13, Or2z9, Fcrlb, Ntng1, Atf7, Ascc2, Tceanc, Ublcp1, Heg1, Tspan17, Eda, Tdrd7, Slc39a14, Snx24, Hmox1, Nmrk1, B4galt2, Rabgef1, Bhlhe40, Trpv2, Sdr16c5, Ahi1, Orc3, Stxbp5l,
Ankrd9, Dele1, Usp35, Pmf1, A630001G21Rik, Emx1, Ccl17, Rab5c, Wdr48, Tmbim1, Prkrip1, R3hdm2, Cln3, Edrf1, Fam193a, Stt3a, Ngf, Exd1, Gatd3a, Emid1, Zfp11, Ahsg, B4galt3, Fam241b, Marf1,
Slc31a2, Zfp981, Gpr65, Gm9949, Pdrg1, Atp1a3, Efcab6, Lysmd4, Kank1, Olfm3, Ap2a1, Plcb2, Slc35a3, Sertad4, Pofut4, Trim28, Dpy19l1, Uba5, Sdhd, Irf2bp1, Wfdc12, Dnttip2, Anapc16, Prr14l, Mief1,
Rheb, Gm9958, Zfp868, Seh1l, Rnf224, Acot6, Espn, Limk1, Zfp128, Ptgir, Tubg2, Tmem70, Stmn3, Tmem41b, Ube2r2, Usp11, Rab3d, Ifit1, Adam2, Pttg1, Zfp462, Cntn4, Ppp1r42, Hal, Inpp5e,
Snapc5, Terb2, Ddx56, Larp1, Ybey, Ddit3, Rps20, Rps27, Six4, Cox6b2, Cand1, Tsr1, Pccb, Mpdz, Ell3, 7530416G11Rik, Mtx2, Tm2d1, Hectd1, Srsf9, Cnep1r1, Dlgap3, Slc39a5, Rsrc2, Ctsf,
Lrp12, Mink1, Ttyh3, Naa50, Eef1akmt2, Ptrhd1, Fam221b, Tbx4, Rnf227, Chrnb4, Pabpc1, Wdr25, Atxn7, Dnajc2, Commd6, Katnal2, Lrrc36, Ndufs4, Ntrk3, 4933415A04Rik, Isy1, Maml1, Tnnt1, Ddx55, Pkd1l2,
Ypel2, Ssbp1, Aen, Ear6, Ripply1, Lclat1, Plat, Mmaa, Map3k7, Man2a1, Efcab14, Ttc19, Ccna1, Vmn1r215, Shisa2, Hivep3, Rbck1, Zfp146, Tesk1, Chid1, Ddx39b, 2310057M21Rik, Gfra1, Lcor, Zdhhc21,
Kirrel3, St13, Cep85l, Prss16, Aqp4, Kifbp, Aig1, Unc5c, Mcoln2, Setd3, Slc19a3, Rhbdd1, Ccdc57, Col16a1, Opa3, Ercc2, Borcs6, Pfas, Atxn2, Nop14, Metap1d, Adgrg5, Rora, Rab42, Aak1,
Cpd, Epcam, Hsp90ab1, Acot4, Uqcc6, Fank1, Mllt1, C1s2, Ptms, Lrrc49, Diaph3, Tacc2, Dcaf4, Wrnip1, Taf15, Creld2, Pak4, Uhrf2, Tbc1d10b, Tor4a, Zmym3, Adgrl2, Anxa3, Slc27a4, Pde3b,
Garre1, Cetn3, Scn5a, Pdk4, Tent5b, Pask, Sdhb, Nt5c2, Smyd5, Pnrc1, Klf17, Bend6, Sqstm1, Azin2, Mical3, Rtl6, Ndufa1, Pdzd11, Acad8, Adrb1, Zfp458, Adarb1, Stim1, Cdh15, Nusap1,
Gjb3, Or51a42, Flt3, Unc13a, Rnf39, Cenpo, Zfyve27, Gopc, Snapc1, Tmem82, Lmntd2, Fbxl8, Il2ra, Brinp1, Fam117b, Cyrib, Catsper1, Atp5pf, 4933408J17Rik, Spindoc, Gba2, Rasgrf1, Gpank1, Tmem258, Sipa1,
Mllt6, Tmem175, Pex19, Dcbld2, Pdzrn4, Fndc5, Tada3, Ctsl, Prorp, Taldo1, Pals2, Slx4ip, Tmf1, Nudt4, Ccna2, Morn1, Rln3, Agpat3, Immp1l, Asnsd1, Zfp672, Or6a2, Igkv8-34, Tmem234, Dgcr6,
Ccdc121rt2, Uhmk1, Tbcd, Fbxo24, Mtif2, Slc18a2, Enkd1, Son, Dock5, Rasd1, Jakmip3, Esam, Csrp3, Ints1, Focad, Ercc6, Tpr, Plppr5, Erc1, Rbm4b, Ptp4a3, Klf14, Arc, Trappc3l, Cnpy2,
Stk16, Tmem235, Zc3h13, Pan2, Rcc1l, Tti2, Pou2f1, Pbld1, Atg12, Xrcc5, Aspm, Celsr3, Tmed10, Med9, Pigw, F10, Rhox2a, Kcnc2, Thap4, Coprs, Osbpl7, Slc6a9, Chfr, Gca, Apip,
Nova1, Mrgbp, H2ac11, Yipf1, Xaf1, Cdh24, Capn2, Cd5l, Lmnb1, Ptchd1, Slc16a11, H1f10, Fbxw7, Gm4707, Dtd2, Fzd2, Klc3, Hmgn2, Fam90a1b, Hmgcs1, Cwc25, Pias4, Slc39a4, Fam98a, Strip2,
Snrpe, Mfap1b, Top1mt, Pgf, Wdfy3, Ctdspl2, Hps1, Zfp335, Rapgef4, Slc45a4, Pacsin1, Tbx22, Ppp1r15b, Itpr1, Rgs12, Luzp2, Fah, Actrt3, Hsp90aa1, Kif18b, Igf1, Niban2, Slco5a1, Chrna7, Rnf207,
Pgm3, Rnft2, Dhx33, Siglecg, P4ha3, Tnfrsf8, E2f7, Brsk1, Padi4, 4930550C14Rik, Tmem164, Rnf185, Dars2, Dlst, Best1, Fgf18, Rab2b, Nfs1, Dip2a, Fbll1, Shq1, Phc3, Atp1b3, Rapgef3, Gm13274,
Poli, Ndufs6, Zfp65, Scnn1g, Dpm3, Csnk1e, Neurl1a, Apaf1, Lrrc31, Nudt7, Gstz1, Lrrc25, Stk33, Mtus2, Ccdc177, Natd1, Lcat, Myh13, Ppp1r12c, Inafm1, Taf6, Hyou1, Whrn, Creb3l3, Cdca7,
Mpdu1, Nphp4, Senp3, Arl4a, Golga5, Kank4, Qtgal, Fbl, Hoxc6, Airim, Rell2, Lmo3, Tead2, Asns, Ssbp4, Chchd2l2, Xpot, Med15, Sde2, Zeb2, Gpr183, Nup37, Tnni2, Apobec3, Hhat,
Suclg1, Spata45, Rnf44, Nppa, Dsel, Styk1, Hcrtr2, Acss2, Atf3, Cenpv, Tmem167, Agbl4, Tob1, Wdr31, Zfp488, Nopchap1, Itprid2, Ano8, Cox4i2, Mavs, Asic2, Shpk, Zfp287, Coa7, Ctbp1,
Slc38a3, Uchl1, Uspl1, Fras1, Snupn, Dzip3, Ppic, Armc9, Wdr36, Nabp1, Srpk2, Farsb, Ccdc88c, Or6b2, Cadm1, Unc80, 5730522E02Rik, Stk11, Lag3, Med13l, A430033K04Rik, Rgl2, H2bc3, Snx25, Vps28,
Sh3gl2, Zfp667, Dmbx1, Adam6b, Fcho1, Depdc1a, Ankrd2, Ei24, Smarcb1, Poglut2, Ssr3, Gm10722, Npr2, Adh1, Sf3b4, Thrb, Glce, Hoxa11, Tmem217, Arid4b, Noc4l, Drap1, Slc6a2, Chchd1, Map4k1,
Prpf19, Kctd19, Csgalnact2, Gtf2ird1, Amigo3, Pfkl, Zc3h12b, Calcb, Cnot12, Vwc2, Utp6, Slc24a1, Tpbg, Olig3, Egfl7, Cdk5r2, Tab2, Gdpd2, Vps37c, Mcm7, Amotl1, Gm10837, Msrb3, Dcps, Lhb,
Svop, Eea1, R3hdm4, Ikzf2, Tmem270, Rbm28, Arpc5l, Vwc2l, Gm28778, Thbs2, Ndufaf6, Stk36, Klhdc3, Rpl36, Tyw2, Gclc, Prop1, Lims1, Bmal2, Pex13, Dnai4, Tmx4, Cdan1, Rad51ap1, Cyp1a1,
Timp3, Trim32, Bbs5, Slc25a33, Phyhipl, Safb, Phxr2, Cacng5, Gpr152, Ppp6c, Nat9, Gbx2, Selenop, Nr4a2, Gabra4, Vamp3, Rprm, Klhl23, Haus2, Nasp, Vps37b, Psd2, Cdh2, D3Ertd751e, Tnfaip1,
Zfp956, Ghsr, Tha1, Camsap1, Cnbp, Pcsk2, Utp23, Mettl1, Zfp61, Cartpt, Apela, Denr, Shisa9, Socs5, Csrnp3, Ulbp1, Plcd3, Gtf2h3, Ptrh2, Armcx2, Psme2, Elp6, Mtch1, Synpo2, Ppp2r2a,
Ubap2, Map3k12, Eif2ak4, Rab12, Gimd1, Gprasp3, P2ry13, Npc1l1, Ccnt1, Psmd5, Pak6, Iqcb1, Galr2, Rpf2, Prkcd, Cd59b, Trio, Cnot3, Catspere2, Slc4a7, St7l, Vmn1r198, Hmgxb4, Kcnn3, Hscb,
Got2, Tspan5, Anp32e, Sem1, Gdi1, Ndrg4, Ift52, Ddr1, Acvrl1, Mtx1, Spmip8, Gtf3c6, Rab15, Gtf3c3, Tecpr1, C1qbp, Rragd, Ubfd1, Ogdh, Abhd10, Pf4, Susd3, Tmbim4, Sf3b5, Pnck,
Bco1, Tfpi, Hsd17b11, Megf6, Tgfbr1, Zfp764l1, Armc10, H2-Q6, Zfp397, Lztfl1, Lum, Hhex, Trappc6a, Vps39, Slc22a21, Pno1, Olfm4, Dgke, Psma3, Epo, Asb13, Pgap4, Lgi1, Hoxc10, Zfp24,
Mat2a, Zfp217, Duxf3, Inka2, Krt7, Zfp239, Fra10ac1, Jph1, Mcph1, Six1, Fam135a, Fyco1, Ppp1r1a, Msc, Mef2b, Zdhhc16, Glis3, Usf3, Itgb1, Lgmn, Enpp2, Rrm2, Cyth3, Sox1, Cpm,
Zfp593, Elac2, Dppa2, Zmym2, Trappc2l, Setd6, Dis3l, Utrn, Nr5a1, Apmap, Srprb, Pglyrp2, Tle2, Trip13, Cpa5, Nf1, 4930579F01Rik, Sav1, Cxcl14, Nap1l3, Adipor1, Acsl6, Dgkq, Baiap3, Uxs1,
Arl8b, Gm12258, Wnt3, Gpx5, Aldh5a1, Atg101, Rras, Dctd, Rasal2, Miip, Gm28041, Plpp1, Adnp, Prkacb, Cbfa2t2, Rhbdl1, Slc39a3, Hsd3b7, Fabp2, Dnajc10, Lrrcc1, Zbed6, Ppp1r9b, Krt222, Taok2,
Pygo1, Ubqln4, L3mbtl2, Podxl, Ppp2ca, Mtmr10, Aars2, Stx1b, Lins1, Pitx2, Slc2a13, Itpr3, Dmrt2, Lrpprc, As3mt, Cpne8, 4930535I16Rik, Wbp11, Stoml1, Ube2l3, Ubiad1, Gpr139, Adar, Zfp977, Parp10,
Dnd1, Neu2, Zfp235, Smad4, Haus8, Zfp811, Rpl12, Irs4, Zdhhc7, Cds1, Dag1, Zcwpw1, Skic3, Spdye4b, Hmga2, Ulk2, Ugt8a, Rabepk, Ier5l, Aldh3a2, Fancm, Trmt1, Nedd8, Slc1a3, Zfp64,
Map7, Txnrd3, Tut1, Pcdhgb5, Rasl2-9, Slc19a2, Enpp6, Actl6a, Tspoap1, Kansl1l, Abhd16a, Them6, Mppe1, Kntc1, Aifm2, Sigmar1, Dgkg, Ube2e1, Wac, Ino80, C2cd3, Msh4, Srrm2, Vcl, Pigx,
Myl12a, Rab3a, Inava, Cfap20dc, Ncbp2as2, Akr1a1, Arglu1, Ints10, Fbxl9, Mdfic, Ncoa1, Cd302, Pde1c, Fbxl13, Tmem183a, Preb, Ptgr3, Acacb, Oxsr1, Agxt, Wdsub1, Fam13c, Lgals8, Lgr5, Ndrg1,
Rpe, Slc2a1, Prpf40a, Ppil3, Ccdc146, Ppp5c, Ankmy2, Pkdrej, Lifr, Dmtn, Hspa1b, Thoc1, Lrrc8d, Trpc7, Pdk2, Prep, BC051019, Cwf19l1, Gart, Cyp2w1, Crebzf, Shank2, Map4k2, Sema3d, Abca4,
Pusl1, Tbx20, B930094E09Rik, Or6n2, Mtln, Mrpl19, Exoc3, Oip5, Gtf2h1, B4galt1, Zfp747, Spink8, Fchsd1, Ccdc34, Prss32, Ndufa5, Tdp2, Usp33, Slc39a10, Srrm4, Tlcd4, Ccp110, Rrp9, Arhgef11, Coasy,
Gprc5b, 6430548M08Rik, Nes, Dcaf1, Krtap2-20, Qrfprl, Fam209, Zbtb41, Tnfrsf19, Thra, Nlgn3, Atad5, Resp18, Tgds, Tmem132b, Rassf2, Ddx19a, St8sia2, Msantd2, Ccdc66, Atg16l2, Paqr8, Fgfrl1, Pgap2, Fads1,
Il6st, Rif1, Cdc42ep4, Vgll3, B9d1, Ccdc120, Tcf12, Btbd19, Gm17651, Spopl, Treml6, Ddx60, Cntd1, Arhgap33, Atp8a2, Eif3e, Vnn3, Hnrnpa1, Ptp4a1, Evi2a, Epc2, Afg3l2, Arhgap11a, Sars1, Nodal,
Sycp1, Esco2, Slc27a6, Mlh1, Aamdc, Mfn1, Ampd2, Efcab12, Upf2, Rbm12b2, Sbno2, Exosc7, Dennd1b, Ndufs7, Cacna1g, Rps6ka1, Tnfrsf4, Itga6, Iqsec1, Fscn1, Dnajc22, Vps18, Scd3, Ralgapb, Gm10271,
Coq10b, Gpn1, Tnrc18, H2-T5, Tsacc, Fam243, Spo11, Timm8a1, Clybl, Pcgf6, Nudcd3, Gtse1, Kif3b, 2010109A12Rik, Tsen54, Gpatch8, Ifna11, Dnah10, Hdx, Lsp1, Eif5b, Lrrc8c, Traf3ip2, Snrpg, Cntnap4,
Egr1, Traj38, Nxph4, Txndc2, Usp14, Osm, Rhbdd2, Lrrn2, B230217C12Rik, Bdp1, Ift80, Morn3, Mybphl, Zng1, Pabpc4, Fsip2l, Pard6a, Uck1, Kiss1r, Mob3c, Slc23a2, Kdm4c, Il7, Dhcr24, Col26a1,
Picalm, Fmnl2, R3hdm1, Ddc, Tbc1d13, Atrip, Tcf21, Tmem165, Usf2, Dipk2a, Cfap100, Cacna1f, Fam178b, Melk, Mmp14, Mob1a, Actn2, Dpep2, Tbc1d2, Cdk2ap1, Ddah1, Trim34a, Slc26a9, Lrrd1, Coa8,
Plk5, Rassf4, Dlg1, Fam220a, Fabp5, Fbxw10, Tnfsf10, Wnt8a, Ctdnep1, Rnf13, Oas1b, Nat8f5, Rnf214, Rab3il1, Chka, Dlk1, Psmc3, Fetub, Rgs16, Tbr1, Kcnh1, Gpr132, Clcn1, Mis18a, Scoc,
Ccdc87, Nab2, Cyb561d2, Adamts20, Vwf, Ncbp2, Rai14, Cryzl2, Tpmt, Ikbkg, Grk2, Nup155, Mre11a, Mrpl38, Podxl2, Chmp1a, Eif4g2, Adgb, Mgat4e, Zfp524, Eif4g3, Ylpm1, Epb42, Ppp1r14bl, Gm4792,
Upk1b, Gsto1, Klf7, Fam234a, Elavl4, Sbf1, Itm2b, Pecr, Tmed9, Ndufs8, Cnot6l, Sptssa, Nars2, Unc119, Cdc6, Arpin, Pthlh, Pagr1a, Mtcl2, Lamtor5, Mars2, Bpifb4, Fam98b, Agbl2, Igfbp3,
Smyd2, Sgo1, Vps53, Pdgfa, Hnrnpc, Nedd4l, Nell1, Elovl4, Eml2, Tra2b, Ppp1r36, Galnt14, Supt3, Phb1, Uox, Adamts5, Selenok, Taf8, Acot8, Zfp358, Renbp, Rbm8a2, Dph2, Zfp668, Zbtb10,
Syngap1, Kcnj10, Sbk2, Fgf5, Vmn1r39, Polrmt, Nt5c1a, Slc25a24, Rnh1, Chd3, Dnaja4, Gm21958, Fgf23, Ttpal, Sp3, Ccdc186, Enpep, Ogn, Ift81, Tpm3, Plaat3, Ecel1, Aldh1a1, Sacs, Sntb1,
Srsf6, Abcb6, Irf5, Smim10l1, Lasp1, Psmd7, Arhgap32, Abca13, Pym1, Umps, Gcc1, Def8, Fstl5, Lamtor3, Dbt, Slc35e4, Mark2, Duoxa1, Ttc33, Ube4a, Antxrl, Cplx3, Tank, Ctcf, Cmtr2,
Fcor, Cfb, Wnt5a, Gm9955, Abcc1, Atp6v1a, Mrpl23, Eif4b, Cox5b, Ube3d, Lrit1, Dsp, Klhl22, Ddx27, Col6a5, Polr1d, Asxl2, Ust, Ankrd50, Ercc8, Dennd1a, Spx, Polb, Pskh1, Hibadh,
Cep19, Igsf23, Pla2g4f, Erlin1, Bcat1, St7, Gm13283, Fbxo48, Dnajc7, Dsg2, Brix1, Mok, Kdm5b, Tubgcp6, Rep15, Tmem127, Garin3, Marchf1, Pgm5, Gfm1, Rspry1, Nr1d2, Sepsecs, Mei4, Ubl5,
Wdr74, Nol3, Clec4n, Nos3, Helt, Fbxl5, Zfp184, Kcp, Nanos1, Retreg2, Capn5, Ccdc88a, Pggt1b, Prss44, Iyd, Btbd10, Adcy5, Ugt1a1, Slc9a5, Nup85, Zbtb25, Gm8206, Azin1, Tspyl2, Alg9,
Nlrc3, Gm28051, Atp6v0e, Brd7, Trim55, Prkcg, Zcchc9, Tnni1, Scn8a, Nucb2, Ttll6, Slc17a9, Nrf1, Tsg101, Bdnf, Plxnb1, Smn1, Tbc1d12, Rcor2, Gpr15lg, Nelfcd, Ttc14, Prkca, Tceanc2, Trmt44,
Rasa3, Pde1a, Ccdc91, Plekhg2, Cpsf6, Ppwd1, Gabra1, Ehhadh, Zmat3, Mllt11, Rbm47, Zfp277, Wdcp, Ercc5, Cfap57, Lep, Vps54, Gpsm1, Nme1, Or10ak16, Morc3, Tmem107, 9330182O14Rik, Wfdc6b, Tmem168,
Siah3, Ccbe1, Atp13a1, Shmt1, Plagl1, Ap4m1, Stard6, Hecw2, Trpm7, Slc35f3, Kcnk10, Cryzl1, Btbd9, Fbh1, Vgll2, Ahdc1, Etnk1, Ppil6, Zfp638, Xbp1, Crat, Hsd17b7, Brms1l, Pold4, Ush1c,
Lnx1, Praf2, Elmo1, Pank2, Pglyrp1, Med10, Skor1, Ripor2, Zfp414, Sdcbp2, Pole, Cldnd1, Ctsa, Cstdc2, Prxl2c, Ppef2, Syde1, Gm5464, Nek9, Foxm1, Esrp2, Zbtb9, Pink1, Mtus1, Rcan3,
Zfp704, Nrros, Abce1, Mmachc, Mybbp1a, Ddx54, Sntg1, Sqle, Mknk1, Scly, Ttbk2, Ptp4a2, Ccdc163, Repin1, Rbm43, Cftr, Prok2, Selenot, Pif1, Phtf1, Myl12b, Fermt2, Trappc11, Thumpd3, Homez,
Scube3, 9030612E09Rik, Acvr1c, Traf5, Cacna1d, Usp53, Smyd3, Ftl1, Rnf113a2, Cbln4, Topaz1, Trpc1, Sack1f, Prdm11, Eif4enif1, Myom2, Lpgat1, Samd7, Jpt1, Myo15b, Wdfy1, Ppid, Glra3, Fastkd5, Zfpm1,
Csnk1d, Tmem139, Plgrkt, Snx9, Tubgcp3, Krt40, Kbtbd4, Tlcd3b, Wdr41, Rpp21, Mmd2, Rab32, Rps3a1, Vegfa, Smarcal1, H2bc22, Alpk3, Misp3, Lpcat3, Dnajb6, Srsf7, Micu1, Tubgcp4, AK157302, Ntn3,
Tmem69, Oxnad1, Togaram2, Lrrc56, Hacd1, Dennd2b, Nxpe2, Mtres1, Cyp17a1, Nelfa, Fam3a, Gbe1, Acat1, Zfp810, Commd10, Mrpl34, Nkx3-1, B4galt6, Fcgrt, Sh3gl3, Pip5k1a, Pianp, Cip2a, Ube2g1, Hoxa7,
Mpp2, Sp4, Ppp2r3c, Kcnq2, Nfia, Hnrnpab, Hcfc1, Cfap251, Tefm, Mertk, Fpgs, Nrtn, Pik3ip1, Zfp202, Fbxo36, Apobr, Zfp112, Dhdh, Tbx10, Zfp930, Fndc3a, Cyp8b1, Cdkl3, Rassf3, Extl3,
Unc45a, Efhd2, Trappc13, C4b, Tex9, Bloc1s6, Tnfrsf1b, Cspg4b, Rasa4, Atp11b, Adam11, Vps11, Psmb1, Lipt2, Cox4i1, Cadm3, Sorcs2, Bnip2, Mtarc2, Ak6, Scd1, Gcsh, Cpb2, Prdm2, Ube2f,
Tmem81, Cpeb3, Tiprl, Adss1, Tcf15, Coa5, Cd40, Ift172, Cnpy4, Fndc11, Igdcc4, Hars2, Lama5, Fbxo31, Fcgr3, Gpr107, Lyzl4, Mcmdc2, Crlf3, Brd2, Coq3, Prc1, Abhd17b, Manf, Arpc4,
Rcor3, Becn1, Stambp, Glt8d2, Gck, Hira, Rps4x, Usp22, Sptlc2, Cks1brt, Zfp637, Rbmx2, Kcnb1, Cdc42ep2, Nmnat1, Ube2d3, Gapvd1, Cmpk1, Ranbp10, Man2b2, Spr, Sco1, Pbp2, St3gal5, Adam12,
U2surp, Cep295, Anapc4, Cdr2l, Dlec1, 2310061I04Rik, Obp2a, Tap1, Vps35l, Rab19, Mpv17l, Cracd, Mrtfa, Sypl2, Bag6, Aspa, Dbp, Ccdc85a, Rpl29, Ing3, Lrrc38, Ip6k2, H2-Eb2, Ift56, Drc4,
Lce3d, Dusp4, H2ac4, Mrpl57, Glrx3, Syt12, Usp15, Tatdn1, Vps26a, Aplp1, Cenpa, Mrps18a, Avpr1a, 4933402D24Rik, Fam168a, Septin2, Rhob, Vcf1, Or10s1, Ctxn2, Tdrd3, Kbtbd7, Hsp90b1, Neurl3, Galnt1,
Nrde2, Pak1ip1, Thada, Gdpd3, Kcnc4, Myt1l, Brd9, Crip2, Rpl37a, Frat2, Rps27a, Ints7, Bud23, Rex1bd, Jph2, Itgb8, Crxos, Shc1, Prpsap2, Srsf11, Fzd9, Smpd3, Lyplal1, Pkd2l2, Plod1,
Polr2a, Alox5ap, Crb2, Ccin, Urah, Arcn1, Oprd1, Fgd6, Myadml2, Fam167a, Faap24, Snta1, Anks6, Mdga2, Tbcb, Chaf1a, Pigg, Gpr3, Nav2, Chrna3, Rab39a, 2610021A01Rik, Neu3, Pkd1l3, Trim67,
Gm28374, Spata31e2, Tmem192, Kiz, Acad12, Zfp84, Fasl, Dnajc19, Garem1, Galnt2, Prpf38b, Zfp661, Rsph10b, Adgra1, Ehmt1, Gcnt1, Wwc1, Pes1, Sds, Ankrd34c, Tcerg1, C1qtnf6, Agbl3, Cebpg, Hycc1,
Pcca, Spmip9, Nfic, Gm5617, Tusc3, Cc2d2a, Phb2, Lrmda, Knop1, Invs, Cherp, Utp15, Rufy1, Ccdc24, Gjc1, Vamp9, Ypel5, Rsrc1, Naa80, Rwdd3, Igfals, Ackr5, Wnt6, Cdca2, Cavin1,
H2ax, Rab22a, Gm10308, Kif18a, Rab27b, Zfp763, Zfp998, Mlf1, Trak2, Comtd1, Tbca, Foxd1, Nkx6-2, G6pc2, Slc11a1, Tmem106c, Bcl6, Acaa1a, Tcerg1l, Plekha2, Hadhb, Zkscan3, Tssk6, Lmbrd1, Narf,
Cd9, Arl15, Plscr3, Cacybp, Ahrr, Ybx1, Sf3a1, Smpd5, Scai, Sumf2, Galnt4, Wnt16, Nbeal2, Aamp, Mtmr6, Glb1l, Cyba, Ccl27a, Clcn3, Imp4, Wdr82, Elf3, Bpgm, Uckl1, Uqcc3,
Rbpms, Ppy, Spock1, Ppp1r21, Cox5a, St6galnac6, Traf3, Opcml, Arap3, Bace1, Trim80, Edn3, Itgal, Kcnq5, Pgpep1, Fli1, Slc5a9, Zan, Hgs, Pth1r, Col24a1, Eef1a1, Gpx8, AU040320, Dnmbp,
Paqr7, Dennd2c, Mettl27, Gm3453, Tac2, Fbxw2, Emc9, Mri1, E2f6, 4921504E06Rik, Stx5a, Thrap3, Rab11fip1, Ctu2, Mael, Gnb3, Fhip1b, Nae1, Ptprk, Dusp1, Fgf20, Anapc7, Dram1, Npepl1, Foxk1,
Pex10, Rec114, Smad3, Rad54l2, Sdhaf4, Gtf2a1l, Erg28, Mien1, Traj37, Usp19, Cdk5rap3, Nek11, Asb14, Irgq, Dap3, Gna14, Sf3b6, Alcam, Tchp, Fahd2a, Vpreb1a, Apol8, Frmd4a, Synrg, Krtap4-24,
Eif2s1, Gprc5c, Fam50a, Cyp4f40, Rims1, Serpinb9g, Pdia4, Krt12, Ccdc15, Gan, Arhgap18, Pold3, Ncs1, Prss36, Fam72a, Spata20, Vps8, Atp6v1d, Cmc1, Sprtn, Htr1b, Idh1, Prag1, Cd209e, Tmem190,
Rorb, Dennd4c, Rab27a, Vwa5b2, Gskip, Gm10401, Acot9, Cilp2, Ntng2, Or6y1, Clptm1l, Elavl2, Serbp1, Lhx4, Tacr2, Add1, Plcd1, Psmc2, Top1, Actl6b, Dis3, 4930516K23Rik, Tns1, Gbp9, Slc6a15,
Rgs2, Ppat, Mfap5, Cxcl5, Npy1r, Cpsf4l, Actn1, Lamb1, Notch4, Cpne2, Nat8f1, Ankrd6, Xkr9, Pam16, Etf1, Sox9, Cd37, Sirt1, Kif11, Sgta, Dmkn, Ubn2, Cnot6, Klb, H1f2,
Ubxn10, Vsig10, AY074887, Sh2d4b, Fuca2, Marveld1, Senp2, Adam17, Scpep1, Zfp932, Prox2, Pla2r1, Dlgap2, Dmac2l, Bcl2l2, Smurf1, Cps1, Il17b, Pcbp4, Hjv, Ndufa10, F5, Lime1, Smpd2, Srpk1,
Nudt19, Rab5if, Shox2, Zfp804a, Dgki, Slc46a1, Dpyd, Angpt2, Smim15, Kif26a, Actr6, Bcl7c, Kif19a, Cenpe, Klhl2, Kcna6, Tamm41, Sp5, Emx2, Ccnq, Ssc4d, Zfp1004, Oaf, Ntn5, Zfp663,
Gramd2b, Stam2, Zfp398, Myh7, Dip2b, Sh3bgrl3, Tm9sf4, Zfp953, Adh5, Kif2a, Klk6, Stxbp3, Lrrc73, Igkv6-17, Abcg1, Gm3604, Mamdc4, Gpr157, Prrt1b, Proca1, Tbc1d9, Tor1aip1, C130050O18Rik, Fam163a, Tfap2b,
Cd160, Srpra, Nfkbid, Cd52, Nmd3, Tkfc, Piwil2, Ap3b2, Cntn1, Slc60a2b, Lamp1, Slc24a5, Fam43a, Rad51d, Gnl3, Tgfb1i1, Ang, Nudc, Lurap1, Adcy8, Gm3468, Sir2l1, Hoxd3, Or2bd2, Pus10,
Ssh2, Gbgt1, Pinlyp, Rpl19, Maip1, Gm20390, Noxa1, Rap2a, Snx3, Mas1, Tmem8b, Cyp7b1, Catsperz, Ttl, Cox20, Ppp2r5d, Entrep2, Neurod1, Aqp6, Pnpla2, Cep41, Entrep3, Gpr137b, Eml6, Hif1an,
Syne2, Czib, Ccdc187, 4930438A08Rik, Kirrel1, Flrt3, Pwwp2a, B4galnt3, Lig1, Mrpl15, Shkbp1, Sae1, Lipa, Rilp, Acad10, Pnpla6, Dgcr8, Tmem80, Rcc1, Rnf2, Tmem260, Tssk4, Rab34, Cep76, Med11,
Hydin, Ankhd1, Hycc2, Gon7, Chic2, Gldn, Phf19, Tjp1, Or5m5, Abhd13, Slc25a11, Fzd4, Hnf1a, Rpgrip1, Gpx7, Slc18a1, Srp19, Cenpk, Kpna6, Pnma3, Foxb1, Zfp111, Mlxip, Cfap126, Pik3r5,
Fam169b, Spata6l, Gstm3, Nol10, Tmx3, Glb1, Btaf1, Bmal1, Txndc8, Ccnk, Fech, Serpina12, Eif5a2, Polr2b, Slc24a4, Rnf213, Pds5a, Slc25a39, Rpl27a, Tor1aip2, Vmn1r4, Pgrmc2, Slc39a13, Cry1, Col2a1,
Usp37, Ect2, Fkbp8, 3300002I08Rik, Prss47, Ckb, Vangl1, Isg20l2, Prkch, Elavl1, Ssrp1, Esyt3, Nle1, Cyp2d10, Scarb1, Myo1g, Mrps9, Rbsn, Stard13, Eloa, Relch, Aarsd1, Polr2i, 2610042L04Rik, Atp6v1c2,
Malsu1, Ddx24, St8sia1, Nagk, Cd300lf, Gm266, Eif2s2, Zdhhc2, Spg11, Lrrc7, Zfp58, Eif2b1, Grap, Gmeb2, Gfap, Prdm9, Baz2b, Trem3, Max, Selenbp1, Chek2, Mpst, Eva1b, Mtrex, Casr,
4930519P11Rik, Fcrl2, Dnajb1, Rbfox2, Aldoart2, Srd5a1, Plrg1, Psd, Hmcn1, Uba3, Uqcrh, Zfp952, Myrip, Slc30a10, Eya1, Rfk, Ginm1, Taf5l, Ttll9, Atp6v0a2, Setx, Duox1, Plekhh3, Atg4d, Snapc3,
Nupr2, Etfa, Rnf212, Sdc1, Cenatac, Ppp1r18, Hars1, Tbc1d2b, Arhgap26, Nr1h4, Pik3c2b, Ighv1-84, Atmin, Stpg2, Gpr37, Lig3, Arhgef18, Nf2, Polr2f, Amfr, Bckdk, Zfp563, Ap3b1, Cyb5r1, Mrpl32,
Avpr1b, Slc4a11, Slc71a2, Sdf2l1, Lrrc34, Ndufa13, Dgkh, Brms1, Rnf113a1, Rps6ka2, Heatr1, Prr7, Gigyf2, Iars1, Fmn1, Epb41l4a, Galnt12, Slc38a2, Zfp367, Cys1, Sbp, Txndc5, Pfn4, Pak3, Degs1,
Slc25a51, Sucla2, Iqgap2, Endov, Kdg4, Cebpd, Ccdc83, Dcun1d2, Ap3m1, Plp2, Hyal1, Tmem141, Efna4, Cfap52, Ocln, Mtpn, Cav2, B3gnt7, Duox2, Slc26a5, Smco2, Usp10, Kpna3, Kyat1, Dmd,
Actr1b, H2bc27, Gm527, Svs3b, Nfkbil1, Timd2, Spef1, Phf21b, Manea, Alox5, Ppm1m, Pea15a, Zc3h10, Lrcol1, Itih4, Tapbpl, Pin1, B3gnt6, Zfp365, Myo15a, Rps3, Prcp, A930033H14Rik, Zfp62, Osgep,
Prpf8, Gpr155, Zfpl1, Krtap12-20, Fam217b, Zfp607b, Sox21, Gatb, Klk4, Smndc1, Paxbp1, Rps5, Gstcd, Slc22a23, Dcxr, Rundc3a, Slc60a1, Trappc12, Tbata, Abcd3, Cep83, Phf1, Gdnf, Svil, Ttc39b,
Otud7b, Vsir, Dnal4, Spcs1, Rpa1, Axin2, Tnfrsf12a, Nrcam, Fam110a, Yju2, Adgrb1, Rbm46, Il16, Ribc1, Gnas, Gbf1, Cldn4, Zhx3, Sec23a, Klf4, Smim23, Spaca4, Myo18b, F13b, Rap1a,
Ncbp1, Mrps23, Aim2, Spcs3, Patz1, Ndufb7, Mylk3, Umodl1, Idh2, Aebp2, Arhgap20, Zbtb7a, Mrps15, Pclo, Minar1, Crp, Commd1b, Dock3, Garem2, Ncan, Slc35b3, Nudt2, Tspan32, Anln, Ovol1,
Gtf2e1, Gm6899, Mrps7, Ppif, Pole3, Prelid2, Pla2g7, Zswim3, Gm14401, Cpox, Sdsl, Dynlrb2, Cuta, Specc1, Zbtb2, D430041D05Rik, Kdm4b, Spata18, Tdp1, Agtrap, Mettl13, Tmem131l, Slc25a31, Cfap74, Ethe1,
Tfap2c, Phka2, Syt2, Itpkc, Ddx42, Myorg, Add3, Krtap16-3, Or1r1, Nr2e3, Fer1l4, Aimp1, Il17a, Aqp8, Sema3e, Dcaf13, Vps29, 4930524J08Rik, Tubb5, Kdm5a, Gabarap, Stn1, Rab9, Ccdc30, Frat1,
Dnai7, Mau2, Ccdc112, Cks1b, Snap91, Supt16, Dpp3, Uqcc1, Rufy3, Apbb2, Dync1h1, Prss23, Spns3, Spink2, Ado, Stac2, Adam19, Acat2, Aph1c, Tma7, Bmp4, Elob, Fxr2, Brk1, Sowaha,
Aqp9, Myo7a, Capn12, Moap1, Meis1, Syncrip, Atf7ip2, Uggt1, Cpeb2, Map4k3, Kdf1, Snx16, Ubr2, Tsnax, Kctd5, Pde6g, Pim2, Rgl3, Trim3, Mettl4, Cgrrf1, Drd3, Pcbp3, Schip1, Arl6,
Eif2a, Rbm8a, Ankrd13c, Dnase1l1, Mlf2, Man2b1, Tdrd5, Adm, Gnpnat1, Nr2f2, Hcn2, Ncf4, Trim6, Clec4a3, Arvcf, Capza1, Adm2, Irx6, Btbd18, Myl9, Gjc2, Rtn3, Coa6, Nanog, Enpp3,
Tcaim, Jakmip2, Trav3-3, Cdc20, Ier2, Tarbp2, Dcun1d3, Slc35g2, Acbd4, Socs3, Caml, Cdk14, 1700029H14Rik, Zbtb17, Sat2, Ccdc43, Gja1, Id1, Lix1l, Btrc, Slc7a3, Pigq, Cfp, Gng7, Otud6a,
Cbl, Sgpp1, Myl6, Krt42, H2az1, Tnk2, Pigf, Rps21, Chst14, Ndufa7, Txnl1, Camk2n2, Tspan14, Zbtb11, Actn4, Cmah, Sdk1, Srsf2, Trub2, Tmem40, Nudt16, Evc, Prr23a2, Hdgfl2, Fes,
Cdkl2, Itpa, Dbn1, Vps4b, Gdpd1, Gtf2a1, Klf5, Fa2h, Magi2, Slf1, Ino80c, Tnn, Ggn, Pakap, Rwdd1, Tradd, Myo9b, Laptm5, Clec2d, Oxa1l, Trp53inp1, Sez6, BC048507, Sh3pxd2b, Vapb,
Cast, Tcf3, Nol4l, Sema3f, Evi5, Ogfod3, Erh, Acap3, Irs3, Trpv1, Ptcra, Pcdhgb1, Pax9, Eif1a, Cluh, Pot1b, Chadl, Ddrgk1, Fam222b, Fyb2, Tsen15, Pip5kl1, Msh5, Pld4, Cct7,
Cacna2d2, Baiap2l2, Aloxe3, Hdgf, Zbtb7b, Lypd2, Plcl2, Tfeb, Xpo1, Zfp988, Tmem163, Pdgfra, Plch2, Mocs2, Rpap1, Itih3, Usp32, Pramel1, Carf, Fxyd5, Ambra1, Txnip, Gm20481, Zfp2, Shisal1,
Dmpk, Polr2j, Rnaseh2b, Chit1, Slc24a2, Gsr, Prr18, Kremen1, Cnih4, Poll, Oxr1, Cog2, Cox11, Sun1, Dipk1b, Ptbp2, Klhdc8b, Wbp2nl, Baiap2, Tbck, Zc2hc1c, Erich1, Cmc2, Nr2f1, Tdg,
Wfdc1, Prlh, Bsnd, Pih1d1, Dlat, Ube3c, Ly6g, Csgalnact1, Prpf31, Fus, Clpb, Grxcr1, Tulp3, Nup88, Vipas39, Prkcb, Carmil1, Smg5, Kansl3, Mbd2, Dynlrb1, Tbc1d22a, H2ac20, Syt6, Rc3h2,
Abt1, Nthl1, Rpl23, Tmco1, Kifc3, Cited1, Gm26596, Sugp2, Slc31a1, Tmem179b, Btf3, Il24, Nqo1, Gm7008, Uxt, Rb1cc1, Xrn2, Pcbp1, Las1l, Arhgap35, Bnip3l, Ing5, Cd82, Nrk, Adamts17,
Psme3ip1, Adamts6, Slc15a4, Klhl7, Net1, Shank3, Slc35h1, Dab1, Atad1, Sptbn1, Aldh3b3, Adam22, Ikbke, Mul1, Ctnna2, Cops6, Mark3, Fdps, Htatip2, Hlf, Fcmr, Zfp760, Atpaf1, Cntnap3, Lin37,
Dlx1, Ddx10, Gata4, Liph, Yeats4, Henmt1, Lgals12, Gpr150, Cdnf, Rfxap, Fdft1, Sytl3, Dlc1, Rasa1, Rpl7a, Shisa4, Plet1, Ckap5, Shisa5, Alkbh1, Pde12, Taf1c, Snd1, Egf, Hes7,
Calr, Anapc5, B230307C23Rik, Ebp, Smarcc2, Usp17la, Tbrg1, Napg, Smurf2, BC024139, Hinfp, Gdpgp1, Rrp1b, Ap1m1, Rplp0, Sfswap, P4htm, Rsph4a, Sidt1, Bcl2l15, Elk4, Lin7b, Prelid3b, Lypd6, Nkain4,
Tpgs1, St8sia4, Pou3f4, Gtf3c2, Dock7, Cyp2ab1, Mettl22, Odf2l, Psmd4, Jmjd1c, Tmem151a, Cryz, Mtap, Zbtb20, Rpl35a, Mob3a, Irak1, Gm42669, Ccdc178, Spaca9, Tusc2, Itpkb, Sap30l, Lsm8, Als2
